microRNA set: estrogen receptor binding
Species: Homo sapiens
Database: miEAA, miRPathDB GO Molecular function mature

microRNAs (4):
hsa-miR-193b-3p, hsa-miR-30a-5p, hsa-miR-3146, hsa-miR-744-5p
